Organism: Homo sapiens
Source: Enrichr library GeneSigDB
Set type: gene signatures transcribed from tables of published papers
Resource: https://pubmed.ncbi.nlm.nih.gov/22110038/

Genes (35):
- AL713867.1
- BCO2 (beta-carotene oxygenase 2)
- CDH22 (cadherin 22)
- CHM (CHM Rab escort protein)
- CYP2E1 (cytochrome P450 family 2 subfamily E member 1)
- EXOSC6 (exosome component 6)
- F2RL1 (F2R like trypsin receptor 1)
- FAM111B (FAM111 trypsin like peptidase B)
- FGF18 (fibroblast growth factor 18)
- FOLR1 (folate receptor alpha)
- FOSL2 (FOS like 2, AP-1 transcription factor subunit)
- FOXH1 (forkhead box H1)
- HELZ (helicase with zinc finger)
- HOXA13 (homeobox A13)
- ID4 (inhibitor of DNA binding 4)
- MSH6 (mutS homolog 6)
- MYCNOS (MYCN opposite strand)
- NCOA7 (nuclear receptor coactivator 7)
- PCGF5 (polycomb group ring finger 5)
- PHEX (phosphate regulating endopeptidase X-linked)
- PRSS3 (serine protease 3)
- RNFT1 (ring finger protein, transmembrane 1)
- RTN4 (reticulon 4)
- RTTN (rotatin)
- SBNO1 (strawberry notch homolog 1)
- TAB2 (TGF-beta activated kinase 1 (MAP3K7) binding protein 2)
- TCERG1 (transcription elongation regulator 1)
- TM4SF1 (transmembrane 4 L six family member 1)
- TMF1 (TATA element modulatory factor 1)
- TRPM3 (transient receptor potential cation channel subfamily M member 3)
- UST (uronyl 2-sulfotransferase)
- XRCC5 (X-ray repair cross complementing 5)
- Z98883.2
- ZNF548 (zinc finger protein 548)
- ZNF808 (zinc finger protein 808)

Gene list: 16799977-tableS1
Study: PMID:16799977
